Organism: Mus musculus (genes given as human orthologs)
Source: Harmonizome dataset Allen Brain Atlas Adult Mouse Brain Tissue Gene Expression Profiles
Set type: tissue
Association: gene-tissue associations by differential expression of gene across tissues
Measurement: gene expression by in situ hybridization

High expression (370):
SH2D5, CLIP4, POU3F4, TOMM70, SERPINA9, SPATA13, ATP5MF-PTCD1, OTOF, CHMP1B, REM2, OSBPL8, PPP1R2, CACNA2D3, TRERF1, KAZN, RGS9, GNG7, RARB, WNT2, GNAL, GPRIN3, PARD3, DRD1, GUCY1A1, LZTS3,
CCDC187, GPR83, EFHC2, SLC22A1, CHRM4, SCMH1, MCHR1, GPR6, PENK, TBC1D8, ADORA2A, RPS6KA4, ELMOD1, CA11, FLRT3, ZSWIM6, TESC, MYT1L, INF2, ZBED3, SNX25, MAP2K1, PDE7B, STARD5, PRKAR2B,
STRN, RASGRP2, NETO1, NUP93, BCR, AKAP1, CRYBG3, PPP2R2A, RASD2, WFS1, RPS6KA5, PTTG1IP, CYP3A7, PDE10A, SERTAD4, ADCY5, PDYN, ELAPOR1, IVNS1ABP, SMG5, ABLIM2, TMTC1, SH3RF2, PTPN5, AP1S1,
TACR1, SMPD3, SYTL5, FCHO1, DRD2, GPR88, ROBO1, SLC41A1, SLPI, GABRG3, CBR3, CALN1, ERLIN1, LRRTM3, RIC8B, PHACTR1, TRANK1, HIRIP3, PPP1R7, TAC1, STK26, GSG1L, RAB40B, FHIP2B, SMAD4,
CDHR3, CDC42EP3, KCNK2, RNASEL, LRRK2, CHUK, ARL13B, ULK4, PPP1R1B, SPTBN4, INTS10, GNB5, TMEM88, DGKB, ARG2, RBM34, SPEG, KCNA5, SAMD12, PLCL2, ACTN1, ZNRF1, CDK17, CHST15, GPR149,
LINGO3, KCNA4, FILIP1, PAPOLB, GRM3, BCL11B, KCNQ5, SPATA2L, SMARCD3, PCMTD1, KDM3A, SYNDIG1L, DNMBP, PPP3CA, PDE8B, STRIP2, DGAT2, KCNIP2, PPP1R9A, ARHGAP10, PLEKHA5, NANOS1, ARGLU1, ACTL6B, CPNE5,
PRM3, CALR3, ALCAM, UPB1, CCDC9B, TMOD1, PCDHGA7, IRAK3, HNRNPC, CDK19, MBNL2, DRD3, JCAD, PITPNM2, RGS20, IPPK, SPATA6, COL6A1, DCAF13, DLX6, RGS2, ITM2C, GNB4, TMEM213, SUN2,
SELE, NPHP1, GDNF, COX15, RYR1, ST8SIA3, DPY19L3, CA12, NRG2, ADD2, KLHL7, GPANK1, GRM7, PRR15L, MEIS2, TTLL10, CHMP2A, DZIP1L, FAM110B, ACY1, CDK4, NGEF, PRKCH, GPR155, SPATS1,
MEF2D, MN1, DDX5, CHTF8, ITGA5, KCNJ2, AREL1, CRISP2, SOX8, LPL, HTR1B, VWC2L, CYRIA, PHKA1, B3GNT2, WDPCP, PTGES, NDRG4, YLPM1, DGKH, ZNF770, SPOP, CACNA1H, DOLPP1, MTERF1,
PPP1CA, TCTN3, SLC39A2, GCNT3, TRIM50, DPF1, MELK, PCDHB12, TMTC2, RAP2B, CEBPD, CNTNAP2, MAN1A1, PDZD8, RRAGD, BRAF, GPRASP3, GTF3C1, AEBP2, VWA2, NR0B1, RPS6KA3, KHDRBS1, LTBR, USP28,
CAMK2B, TENM4, GLCE, HHIPL1, TRAIP, ASIC4, UNC79, SLC2A13, SPRY2, PPP1R18, YPEL2, IL2RG, SPOCK3, GPR152, TTC29, FBXO22, CD4, SESN3, HFM1, AVIL, POLD1, TWF1, SLC35E1, TET2, MYO1B,
PARP3, DHX32, SERTAD2, HTR2A, PRSS46P, PSMC3IP, WDR37, HOXD3, DPM1, GARIN1B, SRM, DGKI, TRRAP, PPP1R26, RRAD, SLC30A2, KIAA0232, CD3D, GADD45B, TPST1, DHX40, AZI2, POLR3D, ZC3H11A, SHKBP1,
ZNRF2, MARK2, MRTFA, MCCC2, HYAL2, STIL, CPPED1, ADAMTS9, ARPC2, PCDHGA10, ITGB1BP1, DSTYK, HSCB, TNFAIP6, ZC3H11D, TRPS1, CSMD3, SLC22A3, NR2C1, BBS10, HOXC8, DYRK1B, ADAM12, SRD5A2, GABRD,
TIAM2, GLCCI1, NTS, CCM2, TRIP6, SRSF7, FAM171A1, GRIPAP1, PCDHA6, SIPA1L1, ATP2B1, STXBP2, TTYH1, KLHL10, SPACA1, SHB, SOWAHA, BAIAP2, RBM6, MRTFB, PCDHGA9, LHX6, ERC2, SNTG2, CNGA1,
LUC7L2, MOB1A, PSAPL1, GRID1, METTL9, HLTF, MTA2, FBXL16, CIPC, CRACDL, MRPS33, VLDLR, KCNJ4, CELF2, USP30, PBLD, ABCC6, C3orf70, SEMA5B, ZNF513

Low expression (281):
OTOS, SLC6A16, TMEM232, IFTAP, TBC1D25, SLC4A8, ZBTB6, MARCHF1, ODF2, OR11H6, NSUN4, DAPL1, HTRA2, TUBAL3, DDX3X, MAGEE2, CLK3, LMNTD2, IFI35, CRLS1, PRDM6, IGSF23, PEPD, PRKCA, CD83,
AIFM3, RGSL1, PSD4, LIMK1, CDK5, SERPINA3, CYP4F2, ZNF580, C1orf210, AGBL1, GPSM3, ARFIP1, KDM4C, RAB11A, IFT81, FBXW8, TERF2, MIPOL1, ZBTB4, LIG3, FAM234A, ARMC3, HPGD, CRYGS, SLC67A1,
NEK8, TERB2, CD84, GGPS1, TMEM150C, NID1, ZMAT2, HTR2B, LY6G5B, HSH2D, NDUFA1, FAM185A, CD36, MAST1, TAGLN2, USP18, DSTN, PPARG, IL10RA, LYPD8, YPEL4, BEND6, C5AR1, ALDH7A1, MPI,
BMP2K, G6PC3, NCF1, EPHB3, MMAA, TSEN2, BACH2, TBC1D1, MAPKAPK2, PLA2G12A, SYCE1, NMNAT1, PRKAA1, GLRX3, NCAPG, VSIG10, IQCJ, ATM, NDUFC1, PCDHB2, FGF21, C1orf56, UBXN11, TRPV1, GNRHR,
ZIC3, STMN2, RNF130, ICMT, ADAMTSL2, SLC22A4, DOCK9, PDPN, BLOC1S5, KLHDC2, SLC25A36, NAT2, CLPB, ZFP37, TTLL5, ARHGAP6, RAB37, RECQL4, SPARCL1, DNAI7, NUPR2, AGAP3, POLR2A, KNDC1, C16orf90,
BMP5, USP53, FLNB, LMX1A, APBA1, ANKRD13D, TMEM145, NAP1L3, TDP2, LAMP1, SLC2A2, CTTN, ATP13A2, NOL10, GHSR, CD34, ADTRP, TMEM41A, SYT13, FRMPD1, MYOF, PIGH, TMEM160, PPFIBP2, SRP54,
PLA2G7, PSTPIP1, OR51S1, EGFLAM, MAPK13, RORA, RXYLT1, ABRA, FAM8A1, USF3, CRKL, GRM2, NR2E3, SGO1, TEKT5, SEPTIN2, NKAIN2, GRIN2D, GTPBP8, ZBTB42, PGAP4, UBA2, CASKIN1, HUS1B, LRP8,
CCDC191, GABBR2, LAPTM4A, NCKIPSD, ADIPOR2, PLCZ1, XKR9, TUBD1, CCDC42, KRT1, CNTRL, LSAMP, CACNG1, C2CD2, FASN, GBF1, ELAVL1, TFRC, DNAJC6, TEAD1, FAM161B, RP1, CLDN17, RAB38, GXYLT1,
HEMK1, WDR41, OR6K2, SLC38A12, LIG4, SLC27A3, GP2, CRIM1, MYBPC1, NCOR2, SPOPL, PROS1, C2CD4A, LOC102723899, MATN3, CCDC136, METTL4, GGACT, UBE2E1, MTUS2, PKD2L1, ARHGAP35, NPDC1, ZNF616, STRIP1,
PTPN18, TLE6, IHO1, OR5I1, MANBA, CNDP1, HP, PSMA5, IQCK, CEACAM1, MAST2, CACNA1S, KRT6B, OR7C2, CDK5RAP2, MARCHF11, RNF7, SLC35E3, ITGA6, SYP, KLHDC10, TULP4, VPS26C, EMB, TAF6L,
MEDAG, CSTB, TSC22D3, PUS7L, TRPC4AP, FGF13, RAVER1, TPT1, TMEM229A, TRIM3, RBFA, CARS1, SLC39A9, PHF20, TVP23A, SEPTIN3, GNAS, DAND5, PRLR, A4GALT, NXT2, PTDSS1, GLB1, TTLL7, TAFAZZIN,
ARID5B, LAMTOR2, CNTLN, WDR77, OLFM1, TIE1

Gene set: Striatum ventral region
